Disease: Ophthalmoplegia
Species: Homo sapiens
Database: DisGeNET, all sources
UMLS: C0029089
Class: Sign or Symptom

Score 0.3 or more (2):
- NPC1 (NPC intracellular cholesterol transporter 1)
- MGME1 (mitochondrial genome maintenance exonuclease 1)

Score 0.1 to 0.3 (200):
MYH2, POLG, RYR1, OPA1, SCO2, ACTA1, NDUFV1, ATXN2, TWNK, MTRFR, ABCA4, AHR, BIN1, ARL3, BBS2, BCS1L, CA4, CHAT, CHRNA1, CHRNB1, CHRND, CHRNE, CNGB1, CNGA1, COL13A1,
COX10, COX15, CRAT, CRX, ECHS1, FDXR, GBA1, GPC1, GUCA1B, IDH3A, IDH3B, IMPDH1, ITGA7, KCND3, MAK, MT-TC, MT-CO1, MT-CO2, MT-CO3, MT-CYB, MT-ND1, MT-ND5, MT-ND6, MT-TF, MT-TK,
MT-TL1, MT-TQ, MT-TS1, MT-TS2, MT-TV, MT-TW, MUSK, MYL2, MYO9A, NDUFA2, COXFA4, NEB, NDUFA9, NDUFA10, NDUFB8, NDUFS1, NDUFS2, NDUFS3, NDUFS4, NDUFS8, NDUFV2, NEK2, NF2, NRL, PDE6A,
PDE6G, PDGFB, PDE6B, PDHA1, PLEC, RBP3, PRPH2, REV3L, RGR, RHO, RLBP1, ROM1, RP9, RP1, RP2, RPGR, RPE65, SAG, ATXN7, SCN4A, SDHA, SDHD, SLC18A3, SLC25A1, SMARCB1,
SNAP25, SURF1, VAMP1, TPM2, TPM3, TSPYL1, TTN, TUB, TULP1, USH2A, CLRN1, BEST1, WFS1, IFT88, PABPN1, OFD1, PEX11B, SUCLA2, PROM1, PRPF4, PRPF3, HACD1, LRAT, IFT140, DHX38,
NR2E3, DNM1L, TOPORS, STUB1, SPEG, KLHL41, MICU1, MERTK, SLC9A6, PRPF8, SNRNP200, PLXND1, ARHGEF18, CRB1, ARL2BP, PRPF6, FSCN2, NDUFAF3, PRPF31, IFT172, SCAPER, IMPG2, NDUFA13, TACO1, LIPT1,
SUFU, MAP3K20, ADA2, AHI1, ADPRS, FOXRED1, POMGNT1, SPATA7, KIZ, NDUFA12, KLHL7, LMOD3, SELENON, KIAA1549, SLC7A14, SLC5A7, AGBL5, PIEZO2, IRF2BPL, SEMA4A, NDUFAF5, FA2H, ZNF408, DHDDS, SLC19A3,
ARL6, FAM161A, NDUFAF2, CDHR1, REEP6, TTC8, MTFMT, EARS2, SYT2, ZNF513, KLHL40, NDUFAF6, HGSNAT, RDH12, CFAP418, EYS, NDUFS7, CERKL, AGRN, PCARE, MYMK, CISD2, SDHAF1, PRCD, PET100

Score below 0.1, mostly text-mined (14):
- KIF21A (kinesin family member 21A)
- SLC25A4 (solute carrier family 25 member 4)
- TYMP (thymidine phosphorylase)
- FBN1 (fibrillin 1)
- FGF14 (fibroblast growth factor 14)
- LY6E (lymphocyte antigen 6 family member E)
- ATXN3 (ataxin 3)
- MT-ATP6 (mitochondrially encoded ATP synthase 6)
- MT-TL2 (mitochondrially encoded tRNA leucine 2 (CUN))
- RMRP (RNA component of mitochondrial RNA processing endoribonuclease)
- TGFB1 (transforming growth factor beta 1)
- VCP (valosin containing protein)
- ECEL1 (endothelin converting enzyme like 1)
- PPP6R2 (protein phosphatase 6 regulatory subunit 2)
